Organism: Schizosaccharomyces pombe
Source: PomBase single-locus phenotype annotations

Genes whose perturbation gives this phenotype (3):
- avt3 (vacuolar amino acid transmembrane transporter Avt3): avt3delta (deletion, Substance quantification) PMID:26083598
- atg22 (vacuolar amino acid transmembrane transporter Atg22): atg22delta (deletion, Substance quantification) PMID:21307582
- vma1 (V-type ATPase V1 domain-containing subunit A): vma1delta (deletion, Substance quantification) PMID:19734666

Phenotype: decreased vacuolar histidine level
A cell phenotype observed in the vegetative growth phase of the life cycle in which the amount of L-histidine measured in the vacuole is lower than normal.
Identifier: FYPO:0001611
Synonyms: decreased level of histidine in vacuole; decreased vacuolar histidine level during vegetative growth; decreased vacuolar L-histidine level; reduced level of histidine in vacuole; reduced vacuolar histidine level
Parent terms: is a decreased cellular histidine level; is a decreased level of substance in vacuole
